# 2q11 2 copy number variation syndrome

Organism: Homo sapiens
Source: Harmonizome dataset WikiPathways Pathways 2024
Set type: pathway
Association: protein-pathway associations from curated pathways
Measurement: association by literature curation

Genes (32):
- ANKRD23 (ankyrin repeat domain 23)
- FAM178B (family with sequence similarity 178 member B)
- MMS19 (MMS19 cytosolic iron-sulfur assembly component)
- PARL (presenilin associated rhomboid like)
- DUSP2 (dual specificity phosphatase 2)
- NCAPH (non-SMC condensin I complex subunit H)
- CIAO1 (cytosolic iron-sulfur assembly component 1)
- ITPRIPL1 (ITPRIP like 1)
- ASTL (astacin like metalloendopeptidase)
- LMAN2L (lectin, mannose binding 2 like)
- MAPK1 (mitogen-activated protein kinase 1)
- ERBB2 (erb-b2 receptor tyrosine kinase 2)
- ADRA2B (adrenoceptor alpha 2B)
- KANSL3 (KAT8 regulatory NSL complex subunit 3)
- ZP2 (zona pellucida glycoprotein 2)
- CNNM3 (cyclin and CBS domain divalent metal cation transport mediator 3)
- PLXNB2 (plexin B2)
- COL2A1 (collagen type II alpha 1 chain)
- ARID5A (AT-rich interaction domain 5A)
- MAPK3 (mitogen-activated protein kinase 3)
- NEURL3 (neuralized E3 ubiquitin protein ligase 3)
- CNNM4 (cyclin and CBS domain divalent metal cation transport mediator 4)
- ANKRD39 (ankyrin repeat domain 39)
- STARD7 (StAR related lipid transfer domain containing 7)
- COX11 (cytochrome c oxidase copper chaperone COX11)
- FER1L5 (fer-1 like family member 5)
- SNRNP200 (small nuclear ribonucleoprotein U5 subunit 200)
- CIAO2A (cytosolic iron-sulfur assembly component 2A)
- SEMA4C (semaphorin 4C)
- CIAO2B (cytosolic iron-sulfur assembly component 2B)
- TMEM127 (transmembrane protein 127)
- RHOA (ras homolog family member A)

Link: https://www.wikipathways.org/pathways/WP5221.html
